# phagocytosis, recognition

Organism: Drosophila melanogaster
Source: Gene Ontology annotations
Aspect: biological process
Evidence codes: IDA direct assay; IMP mutant phenotype

The initial step in phagocytosis involving adhesion to bacteria, immune complexes and other particulate matter, or an apoptotic cell and based on recognition of factors such as bacterial cell wall components, opsonins like complement and antibody or protein receptors and lipids like phosphatidyl serine, and leading to intracellular signaling in the phagocytosing cell.

Genes annotated directly (3):
- crq (croquemort): involved in, IDA PMID:16061696
- Mcr (Macroglobulin complement-related): involved in, IDA PMID:16336044; IMP PMID:16336044
- eater (eater): involved in, IMP PMID:16239149

Identifier: GO:0006910
Synonyms: recognition of phagocytosed substance by phagocytic cell
Parent terms: is a cell recognition; part of phagocytosis
